Organism: Homo sapiens
Source: Harmonizome dataset HMDB Metabolites of Enzymes
Set type: metabolite
Association: protein-metabolite associations by manual literature curation
Measurement: association by literature curation

Genes (34):
APOA1, APOA4, APOA5, APOB, APOC3, APOE, CD36, CEL, CES1, CETP, CPT1A, CPT1B, CPT2, DGAT1, DGAT2, LIPA, LIPC, LIPE, LIPF, LIPG, LPL, MGLL, MOGAT1, MOGAT2, MOGAT3,
MTTP, P4HB, PLB1, PNLIP, PNLIPRP1, PNLIPRP2, PNPLA3, PNPLA4, SLC27A1

Gene set: TG(22:2(13Z,16Z)/22:2(13Z,16Z)/22:4(7Z,10Z,13Z,16Z))
Link: http://www.hmdb.ca/metabolites/HMDB54542
